Organism: Homo sapiens
Source: Enrichr library PFOCR Pathways 2023
Set type: genes read from a pathway figure of a published paper
Resource: https://pfocr.wikipathways.org/

Genes (10):
- IL19 (interleukin 19)
- TLR3 (toll like receptor 3)
- TLR9 (toll like receptor 9)
- TLR5 (toll like receptor 5)
- TLR2 (toll like receptor 2)
- TLR4 (toll like receptor 4)
- NOD1 (nucleotide binding oligomerization domain containing 1)
- TLR7 (toll like receptor 7)
- MYD88 (MYD88 innate immune signal transduction adaptor)
- TLR6 (toll like receptor 6)

Set: PMC4825184 F1
Study: PMC4825184
